Disease: childhood pilocytic astrocytoma
Species: Xenopus tropicalis
Database: Alliance of Genome Resources disease annotations
Description: A pilocytic astrocytoma that occurs during childhood.
Identifier: DOID:6812
Synonyms: pediatric pilocytic astrocytoma
Parent terms: is a pilocytic astrocytoma
Evidence codes: IEA electronic annotation

Associated genes (1):
- mapk1 (mitogen-activated protein kinase 1): marker via orthology, IEA based on MAPK1 (Hsa)
